Organism: Homo sapiens
Source: Enrichr library Rummagene transcription factors
Set type: gene sets mined from supplementary tables of open-access papers
Resource: https://rummagene.com/

Genes (97):
ABHD5 AGO4 AKIRIN1 AMPD2 BEST1 C5AR1 CACUL1 CD46 CDK19 CFAP92 CHMP3 CHST11 CPPED1 CPQ CTBS CYRIB DEDD2 DENND3 DENND5A DOCK5 DYNC1LI1 ELL ERF FBRS FOXO3
FRY GAB2 GAB4 GLT1D1 GLUL HAL HNRNPH2 IFRD1 IGF2R IL13RA1 INKA2 ITM2B KATNIP KIAA0232 KIF13A LAMP2 LPGAT1 LYST MDM2 MEGF9 MYO9B NCOA1 NHSL2 NINJ1 NR6A1
NUFIP2 OAZ2 OGFRL1 PELI2 PLEKHM1 PNRC1 PPP4R1 PREX1 PSME3 RAB11FIP1 RAF1 RAP1A RAPGEF2 RASSF3 RBM47 RCOR1 REPS2 RNF103-CHMP3 RNF19B RNF24 SEC14L1 SLC6A6 SOD2 SP3 SPAG9
SRGN SSH2 SUSD6 TET2 TLE3 TMCC3 TMEM167B TMEM71 TREM1 TRPC4AP UBR2 USP32 USP4 USP6 VMP1 WIPF2 XKR8 ZBTB34 ZFAND3 ZFYVE16 ZNF267 ZNF516

Set: PMC4196925-pone.0109760.s005.xlsx-Supp Table 1 Genes In Immune mo-FOXO3 Mod FOXO3
Study: PMC4196925
